Organism: Homo sapiens
Source: Harmonizome
Proteins participating in complexes by manual literature curation

GPR26, HTR1A (HTR1A-GPR26 complex)
MAP2K5, MAP3K3 (Map2k5-Map3k3 complex)
SNRNP70, SNRPA1, SRRM1, SRRM2, TRA2B (SRm160/300 complex)
ADAM9, ITGA9, ITGB1 (ITGA9-ITGB1-ADAM9 complex; A protein complex that consists of an alpha9-beta1 integrin complex bound to the transmembrane metallopeptidase ADAM9. (Gene Ontology, GO_0071055))
CCNB1, CDK1, GADD45G, PCNA (CDC2-PCNA-CCNB1-GADD45G complex)
BARD1, BRCA1, CSTF1, CSTF2, CSTF3 (BARD1-BRCA1-CSTF complex)
IFI35, NMI (IFP35-NMI complex)
CUL3, KEAP1, NFE2L2 (Keap1-Nrf2-Cul3 complex)
PLXNA1, PLXNB1 (PlexinA1-PlexinB1 complex)
BAD, GCK, PRKACA, WASF1 (Bad-Gk-Wave1-Pkaca-Ppp1cc complex)
RAG1, RAG2 (RAG1-RAG2 tetramer complex)
AP4B1, AP4E1, AP4M1, AP4S1 (AP4 adaptor complex; An AP-type membrane coat adaptor complex that consists of beta4, epsilon, mu4 and sigma4 subunits and is found associated with membranes in the trans-Golgi network; it is not clear whether AP-4 forms clathrin coats in vivo. (Gene Ontology, GO_0030124))
USP1, WDR48 (USP1-UAF1 complex)
ACTN4, CAMK2A, LRRC7 (Ternary complex (LRRC7, CAMK2a, ACTN4))
FHL2, FOXO1, SIRT1 (FOXO1-FHL2-SIRT1 complex)
ATRX, DAXX (ATRX-DAXX complex)
ITGA3, ITGB1, THBS1 (ITGA3-ITGB1-THBS1 complex; A protein complex that consists of an alpha3-beta1 integrin complex bound to thrombospondin. (Gene Ontology, GO_0071095))
KDR, NRP1, VEGFA (VEGFA(165)-KDR-NRP1 complex)
CDH1, ITGAE, ITGB7 (ITGAE-ITGB7-CDH1 complex; A protein complex that consists of an alphaE-beta7 integrin complex bound to E-cadherin. (Gene Ontology, GO_0071064))
BAK1, TP53 (Tp53-BAK1 complex)
SMAD2, SMAD4 (Smad2-Smad4 complex)
SAE1, UBA2 (SUA1-UBA2 complex)
DMAP1, DNMT1, RGS6 (RGS6-DNMT1-DMAP1 complex; A protein complex formed by the association of RGS6, a negative regulator of heterotrimeric G protein signaling, with the DMAP1-Dnmt1 transcriptional repressor complex; in the complex, RGS6 inhibits the transcriptional repressor activity of DMAP1. (Gene Ontology, GO_0070313))
BRAF, KSR1 (KSR1-BRAF-MEK complex)
MORF4L1, MRFAP1, RB1 (MRG15-PAM14-RB complex)
CD28, NUCLEOLIN (CD28-transactivation complex)
CREBBP, SMAD3 (CREBBP-SMAD3 hexameric complex)
SNAP23, STX4, VAMP1 (SNARE complex (STX4, SNAP23, VAMP1))
CCND2, CDK4, CDKN2D (p19-Cdk4-cyclinD2 complex)
HDAC1, HDAC2, MBD3, MTA1, RBBP4, RBBP7 (MTA1 complex)

Collection: CORUM Protein Complexes
